Organism: Homo sapiens
Source: miEAA, GO Annotations indirect mature

microRNAs (254):
hsa-miR-605-3p hsa-miR-6774-5p hsa-miR-203a-3p hsa-miR-1296-5p hsa-miR-20b-5p hsa-miR-6762-5p hsa-let-7a-5p hsa-miR-4769-3p hsa-miR-3613-3p hsa-miR-214-3p hsa-miR-608 hsa-miR-106b-5p hsa-miR-493-5p hsa-miR-7847-3p hsa-miR-6788-5p hsa-let-7e-5p hsa-miR-146a-5p hsa-miR-4651 hsa-let-7f-5p hsa-miR-222-3p hsa-miR-6728-5p hsa-miR-5703 hsa-miR-33a-5p hsa-miR-30c-1-3p hsa-miR-19b-3p
hsa-miR-4312 hsa-miR-4271 hsa-let-7c-5p hsa-miR-548ah-5p hsa-miR-6815-5p hsa-miR-518a-5p hsa-let-7g-5p hsa-miR-6769a-3p hsa-miR-16-5p hsa-miR-4510 hsa-miR-1289 hsa-miR-526b-3p hsa-miR-6780b-5p hsa-miR-589-3p hsa-miR-4313 hsa-miR-4666a-5p hsa-miR-505-3p hsa-miR-4512 hsa-miR-23a-3p hsa-miR-375-3p hsa-miR-3677-5p hsa-miR-3198 hsa-miR-548q hsa-miR-6133 hsa-miR-296-3p
hsa-miR-6802-5p hsa-miR-4796-3p hsa-miR-1909-3p hsa-miR-520g-3p hsa-miR-3973 hsa-miR-1-3p hsa-miR-3145-3p hsa-miR-5003-3p hsa-miR-126-3p hsa-miR-143-3p hsa-miR-527 hsa-miR-185-5p hsa-miR-6817-5p hsa-miR-6127 hsa-miR-6878-5p hsa-miR-19a-3p hsa-miR-6886-3p hsa-miR-887-5p hsa-miR-3122 hsa-miR-548s hsa-miR-106a-5p hsa-miR-7977 hsa-miR-525-5p hsa-miR-20a-5p hsa-miR-1913
hsa-miR-656-3p hsa-miR-940 hsa-miR-3913-5p hsa-miR-5571-5p hsa-miR-34a-5p hsa-miR-6778-5p hsa-miR-34c-5p hsa-miR-27a-3p hsa-miR-17-5p hsa-miR-484 hsa-miR-8082 hsa-miR-2861 hsa-miR-346 hsa-miR-5586-5p hsa-miR-21-5p hsa-miR-6798-3p hsa-miR-6513-5p hsa-miR-3180-5p hsa-miR-3162-3p hsa-miR-6845-3p hsa-miR-4763-3p hsa-miR-4766-5p hsa-miR-3179 hsa-miR-6893-5p hsa-miR-769-3p
hsa-miR-486-3p hsa-miR-6514-5p hsa-miR-335-5p hsa-miR-202-3p hsa-miR-3202 hsa-miR-2276-3p hsa-miR-3918 hsa-miR-4458 hsa-miR-92a-3p hsa-miR-30d-5p hsa-miR-323a-3p hsa-miR-6805-5p hsa-miR-124-3p hsa-miR-93-5p hsa-miR-6716-5p hsa-miR-450b-3p hsa-miR-1207-5p hsa-miR-7106-5p hsa-miR-4434 hsa-miR-4527 hsa-miR-3163 hsa-miR-580-3p hsa-miR-6760-3p hsa-miR-3157-3p hsa-miR-153-5p
hsa-miR-6722-3p hsa-miR-4762-3p hsa-miR-4516 hsa-miR-4294 hsa-miR-3915 hsa-miR-193b-3p hsa-miR-1321 hsa-miR-4644 hsa-miR-125a-5p hsa-miR-4429 hsa-miR-32-5p hsa-miR-142-5p hsa-miR-6503-5p hsa-miR-3978 hsa-miR-1252-5p hsa-miR-603 hsa-miR-30c-2-3p hsa-miR-5011-5p hsa-miR-361-3p hsa-miR-6129 hsa-miR-4779 hsa-miR-320a-3p hsa-miR-938 hsa-miR-5586-3p hsa-miR-8085
hsa-miR-2681-5p hsa-miR-3927-5p hsa-miR-1207-3p hsa-miR-423-3p hsa-miR-6873-5p hsa-miR-539-5p hsa-miR-4749-3p hsa-miR-1277-5p hsa-miR-1915-5p hsa-miR-3609 hsa-miR-6756-5p hsa-miR-6851-5p hsa-miR-5089-5p hsa-miR-503-3p hsa-miR-425-3p hsa-miR-4693-3p hsa-miR-148b-3p hsa-let-7d-5p hsa-miR-6876-5p hsa-miR-6845-5p hsa-miR-4725-3p hsa-miR-92b-3p hsa-miR-33b-5p hsa-miR-3714 hsa-miR-21-3p
hsa-miR-6835-3p hsa-miR-635 hsa-miR-4500 hsa-miR-1253 hsa-miR-1264 hsa-let-7i-5p hsa-miR-520a-5p hsa-miR-4282 hsa-miR-324-3p hsa-miR-4251 hsa-miR-5692a hsa-miR-5580-3p hsa-miR-26b-5p hsa-miR-320d hsa-miR-8485 hsa-miR-3135b hsa-miR-4640-3p hsa-miR-6836-5p hsa-miR-6783-5p hsa-miR-6766-5p hsa-miR-4534 hsa-miR-519c-3p hsa-miR-6130 hsa-miR-4306 hsa-miR-4267
hsa-miR-126-5p hsa-miR-3924 hsa-miR-4772-3p hsa-miR-3192-3p hsa-miR-519a-3p hsa-miR-6741-5p hsa-miR-4533 hsa-miR-6880-5p hsa-miR-190a-3p hsa-miR-320c hsa-miR-5192 hsa-miR-520h hsa-miR-1233-5p hsa-miR-6731-5p hsa-miR-129-5p hsa-miR-192-5p hsa-miR-8063 hsa-miR-5588-3p hsa-miR-874-3p hsa-miR-4309 hsa-miR-5197-3p hsa-miR-4756-5p hsa-miR-4476 hsa-miR-3926 hsa-miR-6887-3p
hsa-miR-6808-5p hsa-miR-6507-3p hsa-miR-1290 hsa-miR-186-5p hsa-miR-450a-1-3p hsa-miR-4477a hsa-miR-374a-5p hsa-miR-615-3p hsa-miR-5590-3p hsa-miR-2467-3p hsa-let-7b-5p hsa-miR-4793-5p hsa-miR-765 hsa-miR-320b hsa-miR-6132 hsa-miR-374b-5p hsa-miR-519b-3p hsa-miR-98-5p hsa-miR-3689d hsa-miR-215-5p hsa-miR-6865-5p hsa-miR-6770-5p hsa-miR-3928-3p hsa-miR-7850-5p hsa-miR-519d-3p
hsa-miR-577 hsa-miR-4739 hsa-miR-3127-5p hsa-miR-320e

microRNA set: positive regulation of axon extension (GO:0045773)
